increased curvature of auchene hairs
Mus musculus, Mouse Genome Informatics, Mammalian Phenotype annotations of single-gene genotypes

greater bending arch of the auchene hairs

Identifier: MP:0000406
Parent terms: is a increased curvature of hairs; is a abnormal auchene hair morphology

Genes whose perturbation gives this phenotype (1):
- Ets2 (Ets proto-oncogene 2, transcription factor): Ets2<tm1Rgo>/Ets2<tm1Rgo> PMID:9573048
